# invasive ductal carcinoma

Organism: Xenopus tropicalis
Source: Alliance of Genome Resources disease annotations
Evidence codes: IEA electronic annotation

A breast ductal carcinoma that is characterized by infiltration into the fibrous or fatty tissue of the breast outside of the duct where it originated.

Associated genes (55):
- cd44 (CD44 molecule (IN blood group)): marker via orthology, IEA based on CD44 (Hsa)
- hif1a (hypoxia inducible factor 1 subunit alpha): marker via orthology, IEA based on HIF1A (Hsa)
- csnk1e (casein kinase 1 epsilon): implicated via orthology, IEA based on CSNK1E (Hsa)
- LOC105946911 (zinc metalloproteinase-disintegrin-like bothrojarin-1): implicated via orthology, IEA based on ADAM28 (Hsa)
- brms1 (BRMS1, transcriptional repressor and anoikis regulator): marker via orthology, IEA based on BRMS1 (Hsa)
- pcna (proliferating cell nuclear antigen): marker via orthology, IEA based on PCNA (Hsa)
- rad50 (RAD50 homolog, double strand break repair protein): marker via orthology, IEA based on RAD50 (Hsa)
- adam28 (ADAM metallopeptidase domain 28, gene 1): implicated via orthology, IEA based on ADAM28 (Hsa)
- ebag9 (estrogen receptor binding site associated, antigen, 9): marker via orthology, IEA based on EBAG9 (Hsa)
- arpc2 (actin related protein 2/3 complex subunit 2): marker via orthology, IEA based on ARPC2 (Hsa)
- hsd17b1 (hydroxysteroid (17-beta) dehydrogenase 1): marker via orthology, IEA based on HSD17B1 (Hsa)
- runx3 (RUNX family transcription factor 3): implicated via orthology, IEA based on RUNX3 (Hsa)
- nefl (neurofilament light chain): implicated via orthology, IEA based on NEFL (Hsa)
- jup (junction plakoglobin): marker via orthology, IEA based on JUP (Hsa)
- clu (clusterin): marker via orthology, IEA based on CLU (Hsa)
- ezh2 (enhancer of zeste 2 polycomb repressive complex 2 subunit): marker via orthology, IEA based on EZH2 (Hsa)
- tmbim6 (transmembrane BAX inhibitor motif containing 6): marker via orthology, IEA based on Tmbim6 (Rno)
- socs1 (suppressor of cytokine signaling 1): marker via orthology, IEA based on SOCS1 (Hsa)
- adam28.3 (ADAM metallopeptidase domain 28, gene 3): implicated via orthology, IEA based on ADAM28 (Hsa)
- crkl (v-crk avian sarcoma virus CT10 oncogene homolog-like): marker via orthology, IEA based on CRKL (Hsa)
- ntrk3 (neurotrophic receptor tyrosine kinase 3): marker via orthology, IEA based on NTRK3 (Hsa)
- ar (androgen receptor): marker via orthology, IEA based on AR (Hsa)
- cav1 (caveolin 1): implicated via orthology, IEA based on CAV1 (Hsa)
- adam28.4 (ADAM metallopeptidase domain 28, gene 4): implicated via orthology, IEA based on ADAM28 (Hsa)
- anxa1.3 (annexin A1 gene 3): marker via orthology, IEA based on ANXA1 (Hsa)
- akt1 (AKT serine/threonine kinase 1): implicated via orthology, IEA based on AKT1 (Hsa)
- fgd1 (FYVE, RhoGEF and PH domain containing 1): marker via orthology, IEA based on FGD1 (Hsa)
- dlg1 (discs, large homolog 1): implicated via orthology, IEA based on DLG1 (Hsa)
- inha (inhibin subunit alpha): marker via orthology, IEA based on INHA (Hsa)
- areg (Amphiregulin): marker via orthology, IEA based on AREG (Hsa)
- cdkn2b (cyclin-dependent kinase inhibitor 2B): implicated via orthology, IEA based on CDKN2A (Hsa)
- met (MET proto-oncogene, receptor tyrosine kinase): marker via orthology, IEA based on MET (Hsa)
- adam28.2 (ADAM metallopeptidase domain 28, gene 2): implicated via orthology, IEA based on ADAM28 (Hsa)
- il18 (interleukin 18 gene 1): marker via orthology, IEA based on IL18 (Hsa)
- kit (KIT proto-oncogene receptor tyrosine kinase): marker via orthology, IEA based on KIT (Hsa)
- kiss1 (kisspeptin): marker via orthology, IEA based on KISS1 (Hsa)
- mier3 (mesoderm induction early response 1, family member 3): marker via orthology, IEA based on MIER3 (Hsa)
- aurka (aurora kinase A): marker via orthology, IEA based on AURKA (Hsa)
- prkci (protein kinase C iota): marker via orthology, IEA based on PRKCI (Hsa)
- socs2 (suppressor of cytokine signaling 2): marker via orthology, IEA based on SOCS2 (Hsa)
- adgrb1 (adhesion G protein-coupled receptor B1): marker via orthology, IEA based on ADGRB1 (Hsa)
- wif1 (WNT inhibitory factor 1): marker via orthology, IEA based on WIF1 (Hsa)
- ccl5 (chemokine (C-C motif) ligand 5): marker via orthology, IEA based on CCL5 (Hsa)
- hoxb7 (homeobox B7): marker via orthology, IEA based on HOXB7 (Hsa)
- xrcc1 (X-ray repair complementing defective repair in Chinese hamster cells 1): implicated via orthology, IEA based on XRCC1 (Hsa)
- socs3 (suppressor of cytokine signaling 3): marker via orthology, IEA based on SOCS3 (Hsa)
- anxa2 (annexin A2): marker via orthology, IEA based on ANXA2 (Hsa)
- fhit (fragile histidine triad): implicated via orthology, IEA based on FHIT (Hsa)
- foxc1 (forkhead box C1): marker via orthology, IEA based on FOXC1 (Hsa)
- map2k4 (mitogen-activated protein kinase kinase 4): marker via orthology, IEA based on MAP2K4 (Hsa)
- LOC116409544 (zinc metalloproteinase-disintegrin-like bothrojarin-1): implicated via orthology, IEA based on ADAM28 (Hsa)
- LOC100496716 (interleukin-18): marker via orthology, IEA based on IL18 (Hsa)
- mmp13l (matrix metallopeptidase 13 (collagenase 3) like): marker via orthology, IEA based on MMP13 (Hsa)
- ubr5 (ubiquitin protein ligase E3 component n-recognin 5): implicated via orthology, IEA based on UBR5 (Hsa)
- anxa1 (annexin A1 gene 1): marker via orthology, IEA based on ANXA1 (Hsa)

Identifier: DOID:3008
Synonyms: ductal adenocarcinoma; infiltrating ductal carcinoma of breast; infiltrating duct carcinoma; infiltrating duct carcinoma of breast; infiltrating duct carcinomas; invasive breast ductal carcinoma
Parent terms: is a breast ductal carcinoma
